Organism: Homo sapiens
Source: miEAA, GO Annotations indirect mature

microRNAs (154):
hsa-let-7b-5p, hsa-miR-1-3p, hsa-miR-10a-5p, hsa-miR-1227-5p, hsa-miR-124-3p, hsa-miR-1260b, hsa-miR-129-5p, hsa-miR-1306-5p, hsa-miR-1468-3p, hsa-miR-1470, hsa-miR-155-5p, hsa-miR-16-5p, hsa-miR-17-3p, hsa-miR-185-5p, hsa-miR-18a-3p, hsa-miR-1913, hsa-miR-192-3p, hsa-miR-192-5p, hsa-miR-196a-5p, hsa-miR-19a-3p, hsa-miR-19b-3p, hsa-miR-212-5p, hsa-miR-215-5p, hsa-miR-218-5p, hsa-miR-219b-3p,
hsa-miR-23a-3p, hsa-miR-24-1-5p, hsa-miR-24-2-5p, hsa-miR-25-5p, hsa-miR-26b-5p, hsa-miR-302f, hsa-miR-30a-3p, hsa-miR-30a-5p, hsa-miR-30b-5p, hsa-miR-30c-5p, hsa-miR-30d-3p, hsa-miR-30d-5p, hsa-miR-30e-3p, hsa-miR-30e-5p, hsa-miR-3145-3p, hsa-miR-3161, hsa-miR-3180-5p, hsa-miR-3189-5p, hsa-miR-32-5p, hsa-miR-324-3p, hsa-miR-324-5p, hsa-miR-329-5p, hsa-miR-335-5p, hsa-miR-3616-3p, hsa-miR-3620-3p,
hsa-miR-3667-3p, hsa-miR-3672, hsa-miR-3680-5p, hsa-miR-3934-5p, hsa-miR-423-3p, hsa-miR-4260, hsa-miR-4306, hsa-miR-4422, hsa-miR-4448, hsa-miR-4464, hsa-miR-4524a-3p, hsa-miR-4535, hsa-miR-455-3p, hsa-miR-4644, hsa-miR-4667-3p, hsa-miR-4691-5p, hsa-miR-4695-3p, hsa-miR-4695-5p, hsa-miR-4699-3p, hsa-miR-4703-3p, hsa-miR-4707-5p, hsa-miR-4722-5p, hsa-miR-4733-5p, hsa-miR-4748, hsa-miR-4758-3p,
hsa-miR-4762-5p, hsa-miR-4768-3p, hsa-miR-4772-3p, hsa-miR-4776-3p, hsa-miR-4776-5p, hsa-miR-4778-3p, hsa-miR-4797-5p, hsa-miR-4798-3p, hsa-miR-484, hsa-miR-486-3p, hsa-miR-5007-5p, hsa-miR-500a-3p, hsa-miR-511-3p, hsa-miR-513a-5p, hsa-miR-5192, hsa-miR-520a-5p, hsa-miR-525-5p, hsa-miR-544a, hsa-miR-548ag, hsa-miR-548ai, hsa-miR-548aj-5p, hsa-miR-548av-3p, hsa-miR-548aw, hsa-miR-548ba, hsa-miR-548f-5p,
hsa-miR-548g-3p, hsa-miR-548g-5p, hsa-miR-548x-5p, hsa-miR-552-3p, hsa-miR-5587-3p, hsa-miR-5587-5p, hsa-miR-5683, hsa-miR-5691, hsa-miR-5699-5p, hsa-miR-570-5p, hsa-miR-599, hsa-miR-615-3p, hsa-miR-6165, hsa-miR-622, hsa-miR-642a-5p, hsa-miR-646, hsa-miR-652-3p, hsa-miR-658, hsa-miR-660-3p, hsa-miR-662, hsa-miR-665, hsa-miR-671-3p, hsa-miR-6734-3p, hsa-miR-6736-3p, hsa-miR-6752-3p,
hsa-miR-6763-3p, hsa-miR-6784-3p, hsa-miR-6787-3p, hsa-miR-6792-3p, hsa-miR-6793-3p, hsa-miR-6801-3p, hsa-miR-6802-5p, hsa-miR-6805-3p, hsa-miR-6810-3p, hsa-miR-6815-5p, hsa-miR-6835-3p, hsa-miR-6840-3p, hsa-miR-6862-3p, hsa-miR-6864-3p, hsa-miR-6865-3p, hsa-miR-6865-5p, hsa-miR-6875-3p, hsa-miR-6880-5p, hsa-miR-6890-3p, hsa-miR-711, hsa-miR-769-5p, hsa-miR-8055, hsa-miR-8057, hsa-miR-877-3p, hsa-miR-9-3p,
hsa-miR-924, hsa-miR-92a-3p, hsa-miR-92b-3p, hsa-miR-96-5p

microRNA set: alpha-linolenic acid metabolic process (GO:0036109)
